# piriform cortex, left

Organism: Homo sapiens
Source: Harmonizome dataset Allen Brain Atlas Adult Human Brain Tissue Gene Expression Profiles
Set type: tissue
Association: gene-tissue associations by differential expression of gene across tissues
Measurement: gene expression by microarray

High expression (753):
TADA1, NUDT2, ZFAND5, RPL38, HNRNPH2, FBXL21P, RAB12, IL6, UBA5, MAN1A2, ATP2B4, TRPC1, ANKMY2, BRMS1L, FBXO11, NDC1, RPP30, SEPTIN11, LRP1B, LOC440173, C9orf152, IFT25, OSCAR, YWHAH, FGD6,
ZNF860, ALDH1A2, CAMSAP2, LETR1, UQCC6, TIPRL, BRWD1, CENPL, NDFIP1, NAA30, BMP3, PJA2, NRXN1, SOHLH2, CEP57L1, JAK2, E2F5, RASA1, LOC653513, NAA38, RGPD4, DERL1, HDGFL3, GMFB, CCN4,
PTER, FAM204A, TMEM65, SKIL, PPFIA2, LOC100129291, PTRH2, NUS1, UCMA, MSL1, PLAAT5, NALCN, ZNF483, TAF7L, PDGFC, ARL4A, METTL5, OPRK1, MAP2, VEZT, DDX10P2, EMX2OS, PPP1CB, YY1P2, TOX3,
TMEM69, CABCOCO1, EXO1, OCM2, LMO3, PRKACB, HDGFL1, ZNF84, SGIP1, ADAMTS7, GPR160, NAV3, TMEM254, HHAT, YPEL2, RPS24, CLASP2, SPATS1, PPP2CA, MB, FAM107A, STARD7, UBR7, GUF1, GDAP1,
SUMO1, ZBTB43, SDHAF4, PPM1K, PAIP1, LOC100128979, DSC2, ARL13B, LRP11, AKAP1, MRPL3, ARMC1, ASIC2, WDR44, ANKRD13C, TRPC6, YTHDC2, CNR1, ZRANB3, CCNC, ACADL, GEN1, SESN1, EPB41L4B, FAM27E5,
CXADRP3, RAE1, TRAPPC6B, RHOT1, XRCC5, NLRP2, USP46, CDC14A, TM2D3, PPAT, MOCS2, SOSTDC1, YTHDF2, GUCY1B1, ESD, ATRN, ALPI, METTL26, ARL15, RANBP2, ARGLU1, MAD2L1, HMGB3P22, CCDC169, CDC42SE2,
CPED1, CYP1B1, PRSS35, KLHL42, SERPINE1, TOMM20, GLRA3, UBE2B, GRM5, UCHL3, GTF2H1, PHF14, SERPINI1, PTPRN2, UBQLN2, ANKRD30BP2, C15orf40, DEFB130A, MTARC2, PMS2P10, LMBRD2, SLC3A1, JCHAIN, ROBO2, AREG,
LINC02901, BCAP29, SMG1P5, DYNC2LI1, TEX46, GCC2, HINT3, TRIQK, PRPF18, RFX3, UBR5, MGC2889, GOT1L1, TSPAN13, NORAD, ATP6V1D, PUM2, SCHIP1, LOC729722, PSTK, TMOD2, DYRK1A, EPB42, NAA50, RPRM,
ATRX, BAG4, GRIA2, PHTF2, PACRGL, TNFSF13B, UBL5, FAM171B, UBXN2B, SLC38A8, SLC2A3P1, CPE, CYP4F12, ARID4A, NSF, VPS13A, GLT8D2, NSUN6, MIB1, CFAP44, DCLK2, NCAPH, ADGRL3, C6orf132, DTWD1,
SFRP2, GNB4, LYRM2, ATP6V1E1, NIPA2, MTMR12, TM2D2, OSBPL8, ATXN10, ANAPC1, IGFBP5, C17orf67, ZNF140, TMEM243, SLC30A5, SLK, PPP2R5C, FBXL3, PTBP3, HTR3A, IGFBP3, USP10, ZKSCAN8, PRKAA2, PLK4,
BIRC3, DNAL4, CCL16, RPEL1, TRNT1, TDRD5, NFXL1, EIF3M, NCAM1-AS1, CHPT1, CDC5L, EIF5, BMPR1A, TSBP1, WDR47, XIST, TAOK1, ZNF831, TOM1L1, LIPH, GFPT1, ILDR2, LOC646517, CCNH, TAF9B,
CPSF6, RAD9A, MYL6B, LOC646903, LINC00937, TTTY3B, PPP4R4, KLHL15, JUND, CRNKL1, TUSC3, OLA1, TTC3, IMMP2L, TMA7, TRDN, GSTA5, METTL9, ODF2L, STT3B, PPP1R2B, KLHDC1, ELAVL1, RRAGB, GLO1,
GPC4, ACVR2A, ZBTB11, SAXO2, TMEM68, PLXNC1, SRD5A3, PCDHB6, MRPS17, RAB11FIP1, NCAM2, SPIC, PANX1, TSPAN3, ACTL8, B3GAT1-DT, ENY2, COX16, CNTN3, DYNLRB1, HYMAI, CCDC62, TMEM232, N4BP2L2, RPL39L,
LOC389607, RPLP1, LRFN5, SCUBE1, RRAGA, ATP6AP2, PLPPR4, NIM1K, YWHAZ, ANKRD50, MOB1B, RPN2, ADNP, TSC22D2, CYP2C8, SNX13, EPHA6, RSPH10B, MTMR1, EBAG9, SEC63, NBPF7P, GSKIP, ACP1, C1D,
RPS14, RBBP5, ZHX1, WDR86, ACTA2, FNIP1, CBX1, AKIRIN2, SUB1, RNASE2CP, LYVE1, AKAP14, PSPC1, RAP2B, PGM2L1, C1orf52, OTULINL, RIF1, PBX1, SMC6, RAB10, FKTN, MATR3, YWHAEP5, MAPRE2,
NSL1, TAFA2, MOXD1, MAP2K4, TYR, PPP4R2, CXADR, PIGB, ARPC5, PKIA, LOC100131360, FLJ30901, ATL1, ZNF736, WDR17, ATG16L1, RFC5, SMARCA2, ADIRF, STRN3, ERLEC1, DDI2, RHOBTB3, SNRNP27, SLA,
ARL6IP1, CASP14, ATP6V1H, VPS50, GABRA2, LOC392145, FEM1B, VIM, GOLT1B, COL22A1, ZNF18, CHRNA9, RAB40B, H2AC20, FER, LPAR4, GJA5, UXS1, TMEM135, CCNY, IFT81, PRPH2, LOC642929, TMOD3, SNX4,
HAND2, LACTB, DNAI2, CNTN4, SMAP1, UTP25, BPIFB3, OPN4, HNMT, FAM117B, CCDC6, ACTG2, RND3, TOP1P1, TOMM20L, RAB3B, CDCA7, NPNT, FAM167A, SRPK2, KIF2A, MEF2A, MRPL44, PCDHB11, COG6,
KCNE1, PAK1IP1, HACD2, NHS, FAM3C, GABRB3, ZNF277, RLIM, RLIG1, ZNF667, RASA2, MTMR7, ZMYND11, RPS20, CHMP3, A2ML1, FAT4, SLC15A2, KCNJ1, SORBS1, ZNF441, FRRS1L, CD163, TRIM6, HECTD2,
SFTPB, RALYL, TG, CNTN1, CANX, FOXK2, PGA3, HMGB1P1, FBXL2, ARL8B, CNTNAP2, MARCHF7, PRM1, RAB2A, OSGIN2, MTA3, GARIN1B, PRUNE1, NUDT11, GPR174, IL1RAPL2, RYBP, EFHB, CCL25, KLK4,
CCNT1, AK5, IGF2BP3, TAS2R9, JAKMIP2, C8orf48, TFPI2, BTBD1, C8orf44, LUC7L, ETNK1, FHL1, ARRDC4, CFAP73, MAGEA2, LINC02716, ANKRD45, RAB6D, RASSF3, EXOSC3, SNAP25, WDR5B, TOR1A, IFT80, NBPF4,
NADK2, EGLN1, TDRD9, LINC00239, CD36, GNG10, DCSTAMP, HMGCR, NPTN, ZNF354A, GMCL2, R3HDM4, GNPTAB, PXYLP1, CREM, GOLGA8O, MATN2, CDKL2, HDIP1, NOLC1, AVL9, GAS2L3, ITFG1, DRC12, GNG2,
RNF11, NEK10, TLK1, EME2, TSNAX, GPR88, SAFB, CXCL1, TXLNB, SEMA5B, NDUFS4, PRSS36, CFAP58, SCAMP1, MAMDC2, VDAC1P1, GTF2H5, ATP5F1E, MT1H, TNKS2, SCN5A, NUDT6, C4orf36, B3GALT1, PCDHB13,
DNAJC6, TMEM181, WEE2-AS1, USP15, ZNF697, FSD1L, RPL31, ZNF295-AS1, SLC25A30, MCCC2, PCDHB4, STXBP5, BRINP3, SSBP1, MAPK1, GPD2, ZSCAN5B, CRIPT, DYNLL1, LPCAT1, MESP1, ATXN3L, BMPR2, ZNF436, SPRY1,
BRAF, MLF1, HS2ST1, RETNLB, DHX57, HCG22, FAM220A, BCL9, VPS37B, TPT1P9, TUBB, EFHC2, ARHGAP6, GSG1, C5AR1, PPP3CB, STON2, DAAM1, CYS1, ZNF2, NTAN1, SAMHD1, ZNRF2, H4C5, PPP1R1A,
ABCA17P, HNRNPLL, SAMD3, CYP4F35P, HABP2, DNAJC14, FRG1, ASTN1, CAMLG, DTNA, TOGARAM1, MED19, FRMD3, TIPE3, PLEKHF2, M1AP, EPS15, RBM12B, ZNRF2P1, SSBP2, PCDH17, RNF217, CDK17, IL17A, AP1AR,
HOXB6, LOH12CR2, DNAL1, ALCAM, ACADM, AASDHPPT, KPNA4, CCNA1, DMD, DNAI1, CFAP126, PTPRK, PTPRO, HPD, LOC100288929, YIPF4, BTF3L4, PPP1R2, FAM149A, USP12, IBSP, PNPLA8, RAB27B, MARK1, PNRC2,
MTMR9, KCTD4, ADGRL2, CCL14, PALLD, PTPN11, OXR1, AHR, PIAS1, PIP5K1A, CMAS, HPGD, WNT8A, EXT1, LOC389332, OR2M4, PPIL4, LOC375196, FSIP1, CHI3L2, BCL11B, CSMD3, ASNSD1, BTG3, GMDS,
CSN1S1, EOGT, POLI, SPC24, AMD1, TSC22D1, SCARA5, BORCS7, SHFL, TCEAL4, ITGA9, FBLN5, ZDHHC17, IQGAP2, TBC1D23, KIF7, RIPOR2, IRAK2, RABEP1, NNT, PPP2R5E, GABRA5, SH3RF3, LOC401777, ZNF713,
CFAP69, KRTAP19-2, MOCS3, MORF4L2, CD276, SF3B4, ADGRF1, PTN, ROBO1, NAP1L3, TOB1, B3GLCT, RPL6, CBLL1, SCRN1, OR2G6, ABCA4, ANKRD17, LARS1, TRPS1, MAMLD1, FBXO45, ZNF75A, CMTM1, DR1,
RGMB, KIFBP, B3GALNT1

Low expression (817):
ATPAF2, NFKB1, BTN3A2, DCPS, LRWD1, JADE2, RCCD1, NRIP2, KCTD11, C8orf33, ZIC3, COLEC11, SLC12A9, AMH, SCLY, KLHL20, COA4, UTS2R, LOC100287525, VSIG10, PLOD1, MAPK7, GRIN2D, OPA3, NCKAP5L,
USP27X-DT, URB2, SLC38A5, DEXI, LIPT2, CTU1, ERCC4, NSD1, KRT10-AS1, PTMS, KRT71, FKBP10, ZSCAN20, CLK3, PEX6, ZNF630, ZNF343, GOLGA2P11, MGAT1, TRIM41, BTN2A2, TEX261, TMEM184A, SLC10A3, LARS2,
HMBS, CTRL, WHRN, ITPR3, KRT6C, CLCN7, ACAP1, GRIK4, SCAMP2, GOLGA2, CCDC86, ZNF787, EPN3, EBLN2, ISOC2, MORF4, RAD51, MIGA2, ZNF490, MSRB1, CTIF, REPIN1, EHMT1, PCBP1-AS1, SLC35F6,
CACTIN, ORC2, LMBR1L, INTS9, KMT5C, HARBI1, NCOA3, WDR53, WASHC5, GGT7, COL4A4, COL6A1, GIP, PHF23, RASIP1, DPP9, LOC401010, MYCBPAP, TRIM67, KRTDAP, SCAMP4, RPH3AL, LOXL2, CAPNS2, ABHD11,
ABCC11, GHRL, ZSCAN32, SERTAD1, PIM3, MRM1, FRAT2, GOLGA1, HSF1, DHX37, KRT18P65, UBE2F, RBP1, PAG1, ROBO4, PSKH1, ITGAL, SDHC, HSFX1, METRNL, CBX8, NLRX1, RUNX1-IT1, LINC00324, EIF3G,
KRTAP4-2, ZBTB8OSP1, LOC440461, PITX3, DPPA5, G6PD, CASP5, FPGS, FAM168A, AGPAT4-IT1, DPEP2, CSKMT, HM13, SLCO4A1, LOC729603, PTK7, ASTN2, SNX33, SCYL3, BRICD5, CLDN15, TBC1D16, CABP2, CASP2, CYB5A,
MED25, TRIM35, LOC100287015, SYPL2, KIF1C, TDP1, ASPRV1, HBM, GANAB, IL18BP, SLC25A15, KCNG2, ESAM, OGFOD3, MC1R, TM9SF1, PGM1, SLC41A1, KDM5C, CRAT, PROSER2, KDM5D, BIRC5, B3GALT4, GUCD1,
RABEP2, SEMA4B, PRECSIT, CARD9, NT5C1A, IDI2, TTC23, TRMT61A, LOC284837, HR, EMILIN3, TRPT1, SPPL2B, SLC4A9, PIGG, SRP68, ZNF689, PGCKA1, NFKBIB, RPS4Y2, CYB561A3, DNAH17, KIAA2013, TMEM14EP, IPPK,
AQP6, NKX2-6, SLC29A2, AP1M2, CTAG1B, TMEM184C, METAP1D, SPDEF, PNKD, PIGF, TCTN3, MED22, DNAJC25, MCM2, SLC66A1, NRL, LINC00926, TRPV5, KRTAP6-2, TAB1, ZNF652, CHD8, C19orf48P, BCL2L12, MPPE1,
GFRA4, SMG9, KPNA6, APBA3, ADCY4, EXT2, FANCE, SEC61A1, CLCNKA, BGLAP, HNF4A, WDFY3-AS2, KRI1, NFKBIZ, GPR4, LENG1, POLR1H, HMCN1, ERICH1, TEPSIN, TSC22D3, CCNA2, FUT8-AS1, TRAPPC14, IST1,
RANBP3, CFAP65, ZNF408, SUPT4H1, HYAL2, HAGHL, NUP155, AKT2, AIMP1, MGC27345, TMEM79, PCK2, BPIFB2, SMARCC2, SELENON, STPG1, ZNF205, CCNJ, FUZ, RARS2, SPRY4, LOC401176, CCDC69, BTBD19, PMAIP1,
GCC1, ELOA3P, AK1, TRAF4, DUX4L15, MOB3C, INTS14, XRCC3, RRS1, GNL3L, RDH16, TOM1, CDH24, RAB38, TAF12, SZRD1, FARP2, GALT, TMCO6, APRG1, TIE1, DNAJB6, CCR10, SLC35G4, PARP4,
LINC00957, NR1H2, PTGER1, BRF1, HBB, DMBT1, IZUMO4, ALG14, PGS1, SPDYE1, LOC100240735, ZNF564, C8G, TNNC1, THEM6, SCARF1, NRG2, EML2, TSPAN4, SSH3, CYP4F2, CCDC97, CD28, EME1, MLYCD,
USHBP1, SLC39A5, SBK1, RAG1, SIGLEC7, CCDC174, SLC49A3, TPCN1, AMER1, PLA2G5, TMEM223, TRMT10A, SMIM12, RABGAP1, LBX2-AS1, KRTAP10-1, CHRNA2, MAGEB1, TBC1D9B, PIGO, PIGV, COMT, FDXR, LINC00515, SCRT2,
NFIC, CTSLP6, FUNDC2, CLPTM1, ABCG4, EZH1, SERTAD3, CRYBB2P1, LOC645195, AOC2, NIBAN3, NHEJ1, TNK2, IGSF23, PRH2, IQCN, RNF214, LZTR1, CD300C, ANGPTL2, TAF15, TAS2R13, AP4M1, CCDC93, C3orf18,
ZNF559, LY6G6C, SECTM1, SLC5A4, IL10RB, PYY, FLT3LG, URM1, TCP1P3, IKBKG, INTS5, B4GALNT2, FKBP15, SEPTIN12, LOC440181, SRPRB, GP9, KRT8P41, SAP18, C18orf15, MSLNL, LOC338620, PNPLA2, CASP9, DBF4B,
MAVS, MYT1, RTL4, MOGS, MORC2, MAPKAPK3, ARHGEF1, H2AC16, SH2D4A, GPR150, EPS8L1, ALAS2, LGR6, NRTN, GPCPD1, LINC01530, MAMDC4, REEP4, MVB12A, LEAP2, HBD, TAPBP, TCN2, MED12, CTNS,
TEX56P, METTL25B, CUTALP, DDO, PSMB9, SLC25A10, HCAR1, CCT6A2P, SPOCD1, GIGYF1, RBM19, PYROXD2, ZNF507, RNPEPL1, DNM2, TMEM115, FES, FNDC10, SIRAL2, CLASRP, ACY1, APC2, ST6GALNAC1, UTY, RPS4Y1,
ABHD14B, BTN3A3, PIGM, KY, CEBPA-DT, VWA5B2, TPD52L2, RBM38, ATP2A1, OOEP, LRRC70, HPS5, MMP15, LCE3A, BMP1, ASCC2, WIPI1, SCX, CENPB, NAE1, ACVRL1, SPECC1L, DIPK1B, GATD1, FAM193A,
LYNX1, SLC67A1-AS, REEP2, AK2, SPACA6, CCDC134, PFKL, DHDDS, SLC31A1, ARMC6, SZT2, CASTOR3P, PLEKHH3, LINC00667, LRRC61, OIP5, ABCA9, GLIDR, SLC7A5P2, STK16, FBXW4P1, TJAP1, MTMR14, SCRT1, TSC22D4,
DHODH, LOC646938, NKX2-1, MSL3B, HEXIM1, ISCA2, GPR35, BLOC1S3, PLD2, CCDC187, PHYKPL, ZNF648, TAP1, COASY, RPUSD1, ARFGAP1, GIMAP6, ALG12, ERP29, RAB35, MLKL, FRMPD1, ALPL, PITPNM1, CASKIN2,
STAC3, IDI1, NCAPD2, DENND2D, COPA, DPP3, GOLGA2P5, ZNF341, CNOT3, POLQ, IMPDH1, PRKRIP1, TLR9, RILP, C4BPB, SLC43A2, NIT1, SMA4, NOTCH4, CHRM5, SPATA22, TMEM198B, NSRP1, GSTT1, CYB561D2,
TBC1D2, TNFSF10, CD320, SCT, RRBP1, CCDC110, INSL3, CACNA2D2, PRND, EMC6, MPO, SLAMF1, DCBLD2, AAR2, ARHGEF10L, TMEM229B, CD2, TMPRSS9, BET1L, TMEM14C, MINDY1, COX14, DXO, TRIM65, DEFB1,
TTTY15, ZNF76, FZD10, SLC35D2, NALF2, SYS1, ALG3, EVI5L, ACAD9, CXCL5, SMUG1, KCNQ1OT1, PDLIM2, NPFFR1, TAS2R20, ZNF775, TMEM105, ZSCAN10, SPHK2, UNK, SPRR1A, ATG2A, POLR2J2, EPHB1, SF3A2,
HMMR, CACNG5, CDK11A, YIPF3, CD3E, DGCR2, OR1F2P, GPR171, PPP1R3E, TMEM86B, HEXD, ZNF319, TRIR, LITATS1, ALDOC, HBA1, POFUT4, ADSS1, ABCD4, DRG2, S1PR4, RGCC, CRYBB2, SLC39A7, LSG1,
IRF7, TTTY10, SUPT6H, COMMD5, IGLL1, URGCP, GATAD2A, C14orf119, ZFYVE1, FASN, ZDHHC18, ASMTL-AS1, PHF19, GRK5, SNRNP35, THNSL2, COMP, IGLL3P, GPR137, PRKY, MOGAT3, BMP2, SAP30L, DOT1L, MIF4GD,
TFE3, SPART, LOC728485, CR2, MXRA7, SLC38A7, TEDC2, ANKRD2, TNFSF9, LOC154761, ACTG1P4, TNP2, TPRX1, ERAL1, MMP24, APOL4, ELP6, SH3BP1, LAMC1, SND1, ARMCX6, HNRNPUL1, PLEKHH2, METTL22, C2orf92,
RPL13P5, ZMAT5, STAT3, LOC441124, MGAT3, ZNF488, PAIP2, SCAMP1-AS1, SYT15, TRAF1, TRIM25, DDX52, C1orf56, TAF5, KLHL17, CKAP2, CBY1, SLC39A13, PABPC1L2A, KLRG1, OR8J1, EMB, ARHGEF17, RGS19, TMEM39A,
MATN1, GALNT8, ZNF668, MTNR1A, GARRE1, RBM20, TBC1D20, CLN3, KRT10, PGD, MTFP1, FADS6, PANX2, CAPN10, GALK1, AGO2, LIN52, CDC42EP5, SEC61A2, CCDC142, CLN8, MSLN, SMIM3, MRPL12, CRTC2,
VLDLR-AS1, MRRF, DCXR, ST3GAL3, HOXC11, TTC38, GPER1, WDR62, TBX6, TNPO1, CIB2, ACP2, G0S2, MYH7B, DHRS1, ATP13A1, AIFM2, SFRP5, ZMYND8, SOX15, MST1R, LOC90246, FKBPL, ATG2B, LOC729305,
GLA, SMG5, QRSL1, BRCA1, SLC35C1, ELOVL3, ADAMTS14, UPP1, CCDC71, ORM1, TXLNG, RNF44, HIF1AN, KRTAP10-11, FAM167B, SPAG4, MRPS9, MUTYH, IPO13, SUN2, TNIP1, SLC22A13, SLC38A12, FMNL3, PIAS3,
ERICH4, TMPRSS2, HELZ, ABCF1, ZNF609, FAM222A-AS1, TNRC6B, SPPL2A, FOXD3, DHTKD1, SLC34A1, CTSL, NUP62, SOX1, TMSB4Y, MYO9B, RIC1, LINC00482, MRPL46, TTC12, SHH, MOSPD3, AATF, LBX1, ANKRD23,
SEC23B, ST14, EPHX1, RNF121, PLA2G4C, OXLD1, FAAH2, VRK3, SLC38A10, TMCC2, RNF185, ZNF121, CEACAM16, DBIL5P, PLEKHG4, DENND5B, PAGE1
